# solitary median maxillary central incisor

Organism: Rattus norvegicus
Source: Alliance of Genome Resources disease annotations
Evidence codes: IEA electronic annotation

A tooth disease characterized by single deciduous and parmanent maxillary central incisor that may be isolated or occur with a range of other systemic anomalies that has material basis in heterozygous mutation in SHH on chromosome 7q36.3.

Associated genes (1):
- Shh (sonic hedgehog signaling molecule): implicated via orthology, IEA based on SHH (Hsa)

Identifier: DOID:0111380
Synonyms: fused incisors; single central maxillary incisor; single median maxillary central incisor; single upper central incisor; SMMCI; SMMCI syndrome
Parent terms: is a autosomal dominant disease; is a anodontia
